Gene list: PMC7239701-aba1334 Data Files S1 To S3.xlsx-FIG 2J-SHC-MSC Transcriptome Enrichment Genes MSC
Species: Homo sapiens
Database: Enrichr library Rummagene transcription factors
Study: PMC7239701
Set type: gene sets mined from supplementary tables of open-access papers
Resource: https://rummagene.com/

Genes (176):
TSPAN2, CCNB1, ASPM, H1-1, ADAM19, CGB7, ST6GAL2, CA9, CXCL6, TEK, H3C13, AMTN, CIT, TK1, H2AC4, MNMIP1, LHB, PCLAF, KIF15, NAV2, ENO2, LXN, ID1, KNL1, TNFAIP6,
KNTC1, STC1, FOXM1, FANCD2, NEIL3, TYMS, EMILIN2, SMC4, SACK1D, IFFO2, TNFAIP3, UBE2C, SLC7A2, GINS4, CEP55, CLSPN, DHRS3, RARB, ANLN, TTK, TRIP13, CYP24A1, CENPK, CKS2, CDC20,
BNIP3, SULT1B1, KIF4B, GAS2L3, MCM8, NEK2, CCNB2, MMP12, PBK, SPDL1, NUSAP1, HMGB2, CDKN3, PGF, TET1, HJURP, CGB1, AURKB, KIF20A, SPC24, STIL, BRIP1, PTGS2, HILPDA, TPX2,
PLEK2, HIC1, ZNF880, CIP2A, H1-4, NCAPG2, DEPDC1, KIF2C, SHCBP1, LMNB1, KIF4A, BUB1, PDE3A, MCM7, MCM10, POLQ, ECSCR, NOX4, MELK, KIF20B, GMNN, CDCA2, RRM2, DKK2, CGB3,
DLGAP5, KIF14, NCAPH, NDC80, TOP2A, ARHGAP11A, H1-5, DTL, SPAG5, ENO1, CENPE, NUF2, BIRC5, KIF11, PRR11, HMMR, TICRR, CGB2, UBE2T, GINS2, PDLIM3, ELN, MAD2L1, NR4A1, MYBL2,
KIFC1, SKA3, CCNA2, CENPF, CKAP2L, XYLT1, FGF11, POFUT4, H2BC13, NNAT, ADM, GPSM2, PRC1, CRLF1, H2AC8, PLK1, NCAPG, PLK4, PTPRB, H3C14, MKI67, NDRG1, CGB8, SLC38A5, KIF23,
GTSE1, SGO1, LIPG, FANCI, HAS2, KIF18A, PFKFB3, PFKFB4, IQGAP3, CXCL5, ESCO2, CDK1, CGB5, GPC6, H2AC21, PDK1, PTN, H3C15, TGFBI, NETO2, CTHRC1, CA12, SKA1, CENPI, CDCA8,
NYNRIN
